Organism: Homo sapiens
Source: TFLink, small- and large-scale evidence

Targets (14):
- MEF2C (myocyte enhancer factor 2C)
- MAML1 (mastermind like transcriptional coactivator 1)
- CDKN1A (cyclin dependent kinase inhibitor 1A)
- ESR1 (estrogen receptor 1)
- MEF2D (myocyte enhancer factor 2D)
- MEF2A (myocyte enhancer factor 2A)
- NR4A1 (nuclear receptor subfamily 4 group A member 1)
- HECA (HECA ribonucleoprotein granule regulator)
- HIF1A (hypoxia inducible factor 1 subunit alpha)
- MMP10 (matrix metallopeptidase 10)
- ACTN4 (actinin alpha 4)
- HDC (histidine decarboxylase)
- CYP7A1 (cytochrome P450 family 7 subfamily A member 1)
- AKAP12 (A-kinase anchoring protein 12)

Transcription factor: HDAC7 (histone deacetylase 7)
